Organism: Homo sapiens
Source: ChEA3, ARCHS4 co-expression library
Content: the 300 genes whose expression follows the factor's most closely across public RNA-seq samples

Co-expressed genes (300):
SCRIB, PRR12, PRRC2A, INTS1, CIC, NCOR2, FBXL19, SCAF1, PCNX3, TAOK2, TNRC18, ZNF512B, ZC3H7B, NEURL4, BCL9L, NACC1, ATN1, CPSF1, ERF, HCFC1, SBF1, ZNF865, U2AF2, PRRC2B, RAI1,
ANKRD52, CENPB, PKD1P1, HNRNPUL1, INPPL1, PPP1R9B, CLUH, BAG6, KMT2D, CEP170B, PRKCSH, BTBD2, SRCAP, FBRSL1, PTPN23, SLC4A2, MAZ, DVL1, SMG5, SEC16A, MTA1, ZDHHC8, ANAPC2, ZNF598, TRAF7,
ZMIZ2, GANAB, AKT1, MPRIP, EIF4G1, KLC2, PLXNB2, ARFGAP1, SYMPK, AKT1S1, TMEM259, CDC42BPB, GRINA, NELFB, PIEZO1, SACK1H, PLEC, SLC2A4RG, KDM5C, REXO1, ATXN7L3, SNRNP70, RAVER1, GCN1, UPF1,
CHERP, SUPT6H, KMT2B, BLTP2, GIT1, TRIM28, ATXN2L, RECQL4, SREBF2, POLRMT, MINK1, MLLT1, LZTS2, PPP6R1, NOP9, CAPN15, PHRF1, IRF2BP1, KIFC2, POM121, SRRM2, INF2, TBC1D9B, ACTN4, RPTOR,
PRPF19, EEF2, WIZ, ACIN1, GTF3C1, ARHGAP39, SF3A2, UBTF, VARS1, MAPK8IP3, SKI, STRN4, CNOT12, PTPA, TSSK5P, LMNB2, PPP1R12C, PIP5K1C, UBA1, HSF1, USP5, RNF40, SREBF1, BOP1, RAB1B,
INCENP, NFE2L1, ATP13A1, ARHGDIA, ZNF768, PKN1, OPLAH, TNPO2, LENG8, ARF3, UBQLN4, FBRS, SART1, LAMA5, MROH1, CIZ1, ADCYAP1R1, IRAK1, HNRNPL, ARHGAP35, REPIN1, ILF3, MOGS, MEGF8, CARM1,
RAB35, SETD1A, CNOT3, CLPTM1, TRRAP, PIK3R2, ABL1, CICP14, SELENON, HNRNPUL2-BSCL2, GIGYF1, MYBBP1A, DVL3, LTBP3, PRPF8, SEPTIN9, LARP1, MTSS2, SF1, TMEM184B, LRP5, DNAJC5, AGRN, TELO2, LSM14B,
SH3BP5L, CLCN7, TMEM132A, HDLBP, EPN1, KLF16, PLXNA1, RANGAP1, MAFK, ACAP3, ATAD3A, CHD3, AP3D1, GOLGA2P7, GIPC1, DAZAP1, HDGF, PPP1R16A, SLC38A10, NUMA1, PNPLA6, CCDC85C, HUWE1, PLCG1, SYNGAP1,
PKD1, PSMD3, GNB2, OGFR, MGRN1, MEN1, RPS6KA4, ZSWIM8, MGAT4B, LRP3, GSK3A, NHSL3, TAF15, SGSM2, NDOR1, CCAR2, ELOCP4, DAB2IP, NMTRS-TGA3-1, IGHD1-1, IGHD1-14, IGHD1-20, IGHD1-26, IGHD1-7, IGHD1OR15-1A,
IGHD1OR15-1B, IGHD2-21, IGHD4-11, IGHD4-17, IGHD4-23, IGHD4-4, IGHD4OR15-4A, IGHD4OR15-4B, IGHD5-12, IGHD5-18, IGHD5-24, IGHD5-5, IGHD5OR15-5A, IGHD5OR15-5B, IGHD6-13, IGHD6-19, IGHD6-25, IGHD6-6, IGHD7-27, IGHVIII-22-2, TRBD1, TRDD1, TRDD2, TRDD3, TRIM60P10Y,
NPLOC4, RNF187, DGCR2, FAM168B, CABIN1, ELOCP13, TSPY21P, IGHD3OR15-3A, IGHD3OR15-3B, ADGRL1, KRTAP5-14P, ULK1, TNK2, YWHAEP2, TSPY16P, BCAR1, NDST1, ARHGEF11, MTND3P3, MTCL2, MAST2, TMEM63B, LRFN4, DUS1L, HIRA,
CLSTN1, ELOCP9, FUS, DCAF15, PTPRS, USP19, APH1A, SZRD1, IGHD2OR15-2A, IGHD2OR15-2B, CAD, CDY8P, ZNF787, CANT1, PES1, DNM2, ZNF282, MLLT6, CSNK1G2, PPFIA3, SH3GLB2, FLNA, EIF3C, ERGIC1, ATP13A2

Transcription factor: ZFP41 (ZFP41 zinc finger protein)
